purine ribonucleotide catabolic process
Homo sapiens, miEAA, miRPathDB GO Biological process mature

microRNAs (5):
- hsa-miR-548bb-3p
- hsa-miR-548h-3p
- hsa-miR-548d-3p
- hsa-miR-548z
- hsa-miR-548ac
